# ZNF30 (zinc finger protein 30)

Organism: Homo sapiens
Source: ChEA3 tissue library, circulatory
Content: genes co-expressed with the factor in samples of this tissue

Co-expressed genes (300):
CCT6A, ZNF77, SAAL1, SCCPDH, NONO, PPM1G, GID8, DCLRE1A, VCP, CCT8, XRCC5, UNG, TDRKH, ZNF823, CCT4, RPL5, SSRP1, FTSJ3, EIF2B5, EIF3D, XRCC6, MRPL9, YTHDF2, ATP5PB, HSP90AB1,
SEPHS1, MRM3, RCC1, TAF5L, EIF4A1, PPP1R8, DDX23, TCP1, JADE3, TRIM28, EEF1G, TPM3, DRG1, USP39, SERBP1, BTF3, PARP1, CCT7, RCC1L, NSMCE4A, PPIA, EEF1A1, YARS2, ZCCHC3, RPL4,
LSG1, ZSCAN16, GEMIN4, DHX9, EIF4H, POLR2B, HNRNPF, RPL11, RPL6, USP22, ACTG1, OLA1, PGBD1, TEAD4, DDX54, WDR5, SETD9, MSH2, HNRNPK, RPL7A, PDCD2, CUL1, ILF3, TUFM, HACL1,
CCT3, GRAMD1C, APH1A, DHX16, ZW10, ERCC3, RACK1, SAE1, BUD13, RPS2, SNW1, ST13, CCAR2, RPLP0, KARS1, ANP32A, UBTF, FRAT2, RPS8, PRPF6, SLC25A3, YBX1, EIF3B, CCT2, ZC4H2,
HNRNPC, C1QBP, EFTUD2, SMARCB1, RALB, RP11-15K19.2, BTBD10, CSE1L, FLII, ANAPC7, ATG4A, SMARCD1, CCDC121, EZH2, DUS3L, SART1, CHD4, YJU2, CDC25A, EXOSC10, GOT2, DDX28, HYLS1, HNRNPM, UBE2Q1,
ILF2, NAPRT, NOL11, SRRT, KDM1A, VARS2, EXOC6, LDHB, CLTA, SLC35F2, PWP1, UBE2D2, SIRAL1, DCTN2, PRPF19, HTATSF1, PSMD10, CIAPIN1, STIP1, RPSA, BMS1, DDX39B, GPATCH3, DHX38, RHNO1,
TMEM109, BFAR, UNC119B, PLAA, L3MBTL3, TSN, NAP1L4, NPM1, MTMR8, ULBP3, ALYREF, MAIP1, CDC42, OXSM, SF3A3, ARF1, COPS3, RPS3, ARL6IP6, ULK4P2, HDAC1, UBXN1, VPS33A, RHOA, PHB2,
MMEL1, ZNF702P, LRR1, COQ7, SMARCC1, LIN9, IFT52, CTCF, NUP93, CTNNA1, COMMD7, CCT5, PSMG1, SUPT16H, CCNJ, RPL26, PRXL2B, STOML2, VANGL1, SAPCD2, TRIAP1, BMP6, ARMCX6, THSD1, SHLD3,
COQ9, CAPRIN1, EDC4, CYB5B, TRAP1, CSDE1, BLMH, RPS24, STK11, FAM107B, KLHL4, PES1, HAUS4, IDH3B, RITA1, PLEKHA8P1, WDR77, HARS2, LAPTM4B, MRPL37, RMI2, MBD3, FKBP4, INTS14, PNMA1,
ACTR5, PPP5C, PPP1CC, CFL1, DCUN1D5, TACO1, CBX1, ZNF613, TAF6L, GDI2, HNRNPA1P16, RPL14, GALE, RNF40, PA2G4, MRPL45, LYAR, SLC37A4, MRGBP, COQ5, IPO11, GNPAT, THEM6, IMMT, TSPAN3,
RPIA, STX3, EIF3H, DDX56, MFAP1, NHEJ1, PUF60, LMNB2, DERA, RPL17, RABL6, DTYMK, CSTF2, HSPA8, TARBP2, SART3, PRELID1, ZBTB39, CD93, DKC1, EFHD2, CENPA, ACTL6A, DYNC2I2, ZSCAN9,
UBQLN4, SMG5, ZNF222, RBM10, POLD1, SAFB, MCM5, ZSCAN21, NOP56, CSNK2A1, EIF2A, FLOT2, PRPSAP2, PAFAH1B3, DLGAP5, HOXA9, HDGF, RPS4X, ZBTB49, SLC35B1, ZNF223, RRP36, INCENP, CFAP298, AGPAT5
